# Recurrent Escherichia coli infection

Organism: Homo sapiens
Source: Human Phenotype Ontology gene annotations

Increased susceptibility to Escherichia coli infections as manifested by recurrent episodes of Escherichia coli infection.

Genes with this phenotype in their diseases (4):
- NCF2 (neutrophil cytosolic factor 2): granulomatous disease, chronic, autosomal recessive, cytochrome b-positive, type 2 (OMIM:233710)
- NCF1 (neutrophil cytosolic factor 1): granulomatous disease, chronic, autosomal recessive, cytochrome b-positive, type 1 (OMIM:233700)
- CYBB (cytochrome b-245 beta chain): granulomatous disease, chronic, X-linked (OMIM:306400)
- CYBA (cytochrome b-245 alpha chain): granulomatous disease, chronic, autosomal recessive, cytochrome b-negative (OMIM:233690)

Identifier: HP:0002740
Synonyms: Chronic E. coli infection; E coli infections; E coli infections, recurrent; Persistent E. coli infection; Recurrent E. coli infection; Recurrent E. coli infections
Parent terms: is a Recurrent gram-negative bacterial infections; is a Unusual Escherichia coli infection
